# Visual phototransduction

Organism: Homo sapiens
Source: Harmonizome dataset Reactome Pathways 2014
Set type: pathway

Genes (92):
NMT1, HSD17B1, GRK1, SDC1, RDH12, RDH8, PDE6A, LRP10, RDH11, DHRS3, SDR9C7, RBP1, APOA4, GPC6, LDLR, GPC4, GNB1, FNTB, LPL, SAG, AGRN, APOC3, PDE6G, AKR1C1, LRP12,
GPC2, HSPG2, STRA6, LRP1, GUCA1A, RHO, ABCA4, RGS9BP, RDH16, RDH5, GPC3, GUCY2F, RCVRN, BCO2, GUCA1B, SDC4, PLB1, LRP2, NAPEPLD, OPN1LW, OPN1MW, BCO1, APOC2, SDC2, PRKCA,
RBP3, LRP8, TTR, AKR1B10, GPC5, SLC24A1, RDH10, APOB, PNLIP, GPC1, PDE6B, AKR1C3, OPN1SW, RLBP1, RBP4, DHRS9, HSD17B6, GUCY2D, GNAT1, GUCA1C, GNB5, MYO7A, CALM1, NMT2, GNGT1,
RGS9, FNTA, RPE65, AKR1C4, PPEF1, APOE, APOA2, METAP2, SDC3, APOA1, CNGB1, RBP2, LRAT, PRKCQ, CNGA1, CLPS, METAP1

Link: http://www.reactome.org/PathwayBrowser/#/R-HSA-2187338
